Set: transmitter-gated ion channel activity involved in regulation of postsynaptic membrane potential (GO:1904315)
Species: Caenorhabditis elegans
Database: WormEnrichr library GO Molecular Function 2018
Set type: genes annotated to a Gene Ontology molecular function

Genes (14):
acr-12, acr-16, acr-2, acr-3, eat-2, glr-3, glr-4, glr-5, glr-6, glr-8, lev-1, unc-29, unc-38, unc-63
